# negative regulation of sodium ion transport

Organism: Gallus gallus
Source: Gene Ontology annotations
Aspect: biological process
Evidence codes: IBA biological aspect of ancestor; IEA electronic annotation

Any process that decreases the frequency, rate or extent of the directed movement of sodium ions (Na+) into, out of or within a cell, or between cells, by means of some agent such as a transporter or pore.

Genes annotated directly (5):
- NEDD4L (NEDD4 like E3 ubiquitin protein ligase): involved in, IEA
- NEDD4 (NEDD4 E3 ubiquitin protein ligase): involved in, IEA
- WNK2 (WNK lysine deficient protein kinase 2): involved in, IBA
- WNK1 (WNK lysine deficient protein kinase 1): involved in, IBA
- WNK4 (WNK lysine deficient protein kinase 4): involved in, IBA

Further genes annotated to more specific terms (4):
- COMMD1 (copper metabolism domain containing 1)
- OSR1 (odd-skipped related transciption factor 1)
- PCSK9 (proprotein convertase subtilisin/kexin type 9)
- STK39 (serine/threonine kinase 39)

Identifier: GO:0010766
Parent terms: is a regulation of sodium ion transport; is a negative regulation of monoatomic ion transport
Regulates: negatively regulates sodium ion transport
Child terms with annotated genes: negative regulation of sodium ion transmembrane transport (4)
